# misfolded protein binding

Organism: Gallus gallus
Source: Gene Ontology annotations
Aspect: molecular function
Evidence codes: IBA biological aspect of ancestor; IEA electronic annotation

Binding to a misfolded protein.

Genes annotated directly (4):
- CLUL1 (clusterin like 1): enables, IBA
- DNAJC3 (DnaJ heat shock protein family (Hsp40) member C3): enables, IBA
- DNAJC10 (DnaJ heat shock protein family (Hsp40) member C10): enables, IBA; IEA
- CLU (clusterin): enables, IBA; IEA

Genes annotated directly: enables, IEA (6):
- EIF2AK3 (eukaryotic translation initiation factor 2 alpha kinase 3)
- HSPA5 (heat shock 70kDa protein 5 (glucose-regulated protein, 78kDa))
- LONRF2 (LON peptidase N-terminal domain and ring finger 2)
- SDF2 (stromal cell derived factor 2)
- STUB1 (STIP1 homology and U-box containing protein 1)
- TOR1A (torsin family 1 member A)

Identifier: GO:0051787
Parent terms: is a protein binding
